GO term: plasmalogen synthase activity
Species: Bos taurus
Database: Gene Ontology annotations
Description: Catalysis of the reaction: 1-O-(1Z-alkenyl)-sn-glycero-3-phosphocholine + an acyl-CoA = 1-O-(1Z-alkenyl)-2-acyl-sn-glycero-3-phosphocholine + CoA.
Identifier: GO:0047159
Parent terms: is a acyltransferase activity, transferring groups other than amino-acyl groups
Aspect: molecular function
Evidence codes: IEA electronic annotation

Genes annotated directly (1):
- LPCAT2 (lysophosphatidylcholine acyltransferase 2): enables, IEA
